# GO0051775 response to redox state

Organism: Mus musculus
Source: miEAA, miRWalk GO mature

microRNAs (7):
- mmu-miR-149-5p
- mmu-miR-17-5p
- mmu-miR-19b-3p
- mmu-miR-24-3p
- mmu-miR-26a-5p
- mmu-miR-301b-3p
- mmu-miR-425-5p
